DG(15:0/0:0/22:2n6)
Homo sapiens, Harmonizome dataset HMDB Metabolites of Enzymes

Link: http://www.hmdb.ca/metabolites/HMDB56000
Set type: metabolite
Association: protein-metabolite associations by manual literature curation
Measurement: association by literature curation

Genes (108):
AGK, AKAP13, ARAF, ARHGAP29, ARHGAP45, ARHGEF2, ARHGEF28, AWAT1, AWAT2, BRAF, CDC42BPA, CDC42BPB, CDC42BPG, CDIPT, CDS1, CDS2, CEL, CHPT1, CIT, DAGLA, DAGLB, DEF8, DGAT1, DGAT2, DGAT2L6,
DGKA, DGKB, DGKD, DGKE, DGKG, DGKH, DGKI, DGKK, DGKQ, GAL3ST1, GMIP, KSR1, KSR2, LIPC, LIPE, LIPF, LIPG, LPL, MOGAT1, MOGAT2, MOGAT3, MYO9B, PCYT1A, PGS1, PITPNM1,
PLCB1, PLCB2, PLCB3, PLCB4, PLCD1, PLCD3, PLCD4, PLCE1, PLCG1, PLCG2, PLCH1, PLCH2, PLCZ1, PLEKHM1, PLEKHM3, PLPP1, PLPP2, PLPP3, PNLIP, PNLIPRP1, PNLIPRP2, PNLIPRP3, PNPLA2, PNPLA3, PNPLA4,
PRKCA, PRKCB, PRKCD, PRKCE, PRKCG, PRKCH, PRKCI, PRKCQ, PRKCZ, PRKD1, PRKD2, PRKD3, RAF1, RAPGEF2, RASGRP1, RASGRP2, RASGRP4, RASSF1, ROCK1, ROCK2, SGMS1, SGMS2, SLC27A1, STAC3, TNS2,
TRPC3, TRPC6, TRPC7, UNC13A, UNC13B, UNC13C, VAV2, VAV3
